Organism: Canis lupus familiaris
Source: Gene Ontology annotations
Aspect: cellular component
Evidence codes: IBA biological aspect of ancestor; IEA electronic annotation

Genes annotated directly (4):
- CHD8 (chromodomain helicase DNA binding protein 8): part of, IBA; IEA
- MGA (MAX dimerization protein MGA): part of, IEA; IBA
- PHF20 (PHD finger protein 20): part of, IBA; IEA
- TEX10 (testis expressed 10): part of, IBA; IEA

Genes annotated directly: part of, IEA (18):
MEN1 TAF4 KAT8 HCFC1 MCRS1 E2F6 RBBP5 SENP3 KMT2A DPY30 RNF2 RUVBL2 PRPF31 TAF7 TAF6 RUVBL1 BACC1 INO80C

GO term: MLL1 complex
A protein complex that can methylate lysine-4 of histone H3. MLL1/MLL is the catalytic methyltransferase subunit, and the complex also contains the core components ASH2L, HCFC1/HCF1 WDR5 and RBBP5.
Identifier: GO:0071339
Parent terms: is a MLL1/2 complex
